microRNA set: microtubule motor activity (GO:0003777)
Species: Homo sapiens
Database: miEAA, GO Annotations indirect mature

microRNAs (601):
hsa-miR-147a, hsa-miR-10b-5p, hsa-miR-377-5p, hsa-miR-30a-5p, hsa-miR-548i, hsa-miR-524-5p, hsa-miR-1-3p, hsa-miR-519b-3p, hsa-miR-30b-3p, hsa-miR-454-3p, hsa-miR-6874-3p, hsa-miR-1976, hsa-miR-499a-3p, hsa-miR-124-3p, hsa-miR-6780b-5p, hsa-miR-4650-5p, hsa-miR-548am-5p, hsa-miR-188-5p, hsa-miR-7111-5p, hsa-miR-204-3p, hsa-miR-6764-5p, hsa-miR-302a-3p, hsa-miR-106b-5p, hsa-miR-8073, hsa-miR-367-3p,
hsa-miR-6883-5p, hsa-miR-3928-3p, hsa-miR-6073, hsa-miR-942-5p, hsa-miR-6834-5p, hsa-miR-3934-5p, hsa-miR-520e-3p, hsa-miR-548d-5p, hsa-miR-641, hsa-miR-342-5p, hsa-miR-1304-5p, hsa-miR-3960, hsa-miR-148a-3p, hsa-miR-3154, hsa-miR-4722-5p, hsa-miR-301a-3p, hsa-miR-4646-5p, hsa-miR-548ar-5p, hsa-miR-6750-3p, hsa-miR-200c-3p, hsa-miR-4279, hsa-miR-4673, hsa-miR-1284, hsa-miR-192-5p, hsa-miR-6799-3p,
hsa-miR-539-5p, hsa-let-7e-5p, hsa-miR-4716-3p, hsa-miR-107, hsa-miR-6760-5p, hsa-miR-216a-3p, hsa-miR-181b-3p, hsa-miR-548aw, hsa-miR-6851-5p, hsa-miR-5583-5p, hsa-miR-2116-5p, hsa-miR-15b-5p, hsa-miR-193b-3p, hsa-miR-4496, hsa-miR-10a-3p, hsa-miR-10a-5p, hsa-miR-6771-3p, hsa-miR-4424, hsa-miR-4292, hsa-miR-186-5p, hsa-miR-149-5p, hsa-miR-4725-3p, hsa-miR-4739, hsa-miR-512-3p, hsa-miR-363-3p,
hsa-miR-545-5p, hsa-miR-5589-5p, hsa-miR-1908-3p, hsa-miR-155-5p, hsa-miR-6747-3p, hsa-miR-519a-3p, hsa-miR-8054, hsa-miR-1224-3p, hsa-miR-3922-5p, hsa-miR-3116, hsa-miR-7976, hsa-miR-4252, hsa-miR-4724-3p, hsa-miR-32-5p, hsa-miR-626, hsa-miR-7156-3p, hsa-miR-5196-5p, hsa-let-7a-5p, hsa-miR-4767, hsa-miR-4793-3p, hsa-miR-5698, hsa-miR-335-5p, hsa-miR-340-5p, hsa-miR-2278, hsa-miR-4789-3p,
hsa-miR-5196-3p, hsa-miR-4425, hsa-miR-5006-5p, hsa-miR-4330, hsa-miR-5047, hsa-miR-4756-5p, hsa-miR-6801-5p, hsa-miR-520c-3p, hsa-miR-519e-5p, hsa-miR-4512, hsa-miR-142-5p, hsa-miR-548ad-5p, hsa-miR-3689c, hsa-miR-3184-5p, hsa-miR-6835-3p, hsa-miR-4645-5p, hsa-miR-17-3p, hsa-miR-6500-5p, hsa-miR-150-5p, hsa-miR-24-3p, hsa-miR-424-5p, hsa-miR-125a-5p, hsa-miR-6807-5p, hsa-miR-520b-3p, hsa-miR-5680,
hsa-miR-26b-5p, hsa-miR-4523, hsa-miR-3689b-3p, hsa-miR-548k, hsa-miR-4772-5p, hsa-miR-4701-5p, hsa-miR-122-5p, hsa-miR-4509, hsa-miR-4446-5p, hsa-miR-1277-5p, hsa-miR-3136-3p, hsa-miR-4733-3p, hsa-miR-302a-5p, hsa-miR-4294, hsa-miR-1972, hsa-miR-1226-3p, hsa-miR-661, hsa-miR-4722-3p, hsa-miR-6515-5p, hsa-miR-3926, hsa-miR-6727-3p, hsa-miR-1225-3p, hsa-miR-6818-5p, hsa-miR-146a-5p, hsa-miR-548o-5p,
hsa-miR-185-5p, hsa-miR-4478, hsa-miR-940, hsa-miR-3913-5p, hsa-miR-6828-5p, hsa-miR-4308, hsa-miR-548j-5p, hsa-let-7f-5p, hsa-miR-3670, hsa-miR-3163, hsa-miR-3173-5p, hsa-miR-5008-5p, hsa-miR-1226-5p, hsa-miR-302c-3p, hsa-miR-4524a-3p, hsa-miR-149-3p, hsa-miR-548as-5p, hsa-miR-3122, hsa-miR-4443, hsa-miR-6840-3p, hsa-miR-623, hsa-miR-208a-5p, hsa-miR-6749-3p, hsa-miR-7705, hsa-miR-8081,
hsa-miR-1229-3p, hsa-miR-362-3p, hsa-miR-4257, hsa-miR-218-5p, hsa-miR-196b-5p, hsa-miR-548as-3p, hsa-miR-93-5p, hsa-miR-513a-5p, hsa-miR-6501-3p, hsa-miR-130b-3p, hsa-miR-3609, hsa-miR-3190-5p, hsa-miR-1273h-5p, hsa-miR-6720-5p, hsa-miR-5187-3p, hsa-miR-7161-5p, hsa-miR-548ay-3p, hsa-miR-429, hsa-miR-6754-5p, hsa-miR-129-5p, hsa-miR-520a-3p, hsa-let-7f-2-3p, hsa-miR-503-5p, hsa-miR-888-5p, hsa-miR-135a-5p,
hsa-miR-152-3p, hsa-miR-3129-3p, hsa-miR-548bb-5p, hsa-miR-6791-5p, hsa-miR-1199-3p, hsa-miR-4433b-3p, hsa-miR-3606-5p, hsa-miR-1470, hsa-miR-548t-3p, hsa-miR-188-3p, hsa-miR-505-5p, hsa-miR-3120-5p, hsa-miR-1228-3p, hsa-miR-6858-3p, hsa-miR-7157-5p, hsa-miR-6715a-3p, hsa-miR-7845-5p, hsa-miR-4486, hsa-miR-6838-5p, hsa-miR-4253, hsa-miR-663b, hsa-let-7d-5p, hsa-miR-7160-5p, hsa-miR-892a, hsa-miR-3681-3p,
hsa-miR-6086, hsa-miR-4644, hsa-miR-5194, hsa-miR-183-5p, hsa-miR-3689a-3p, hsa-miR-1257, hsa-miR-30c-5p, hsa-miR-4768-3p, hsa-miR-5089-5p, hsa-miR-6870-5p, hsa-miR-103a-3p, hsa-miR-4747-5p, hsa-miR-4762-5p, hsa-miR-372-3p, hsa-miR-3915, hsa-miR-6513-5p, hsa-miR-511-3p, hsa-miR-922, hsa-miR-499b-3p, hsa-miR-1185-1-3p, hsa-miR-6854-5p, hsa-miR-3162-5p, hsa-miR-32-3p, hsa-miR-610, hsa-miR-548aq-5p,
hsa-miR-548av-5p, hsa-miR-548ay-5p, hsa-miR-221-5p, hsa-miR-19b-1-5p, hsa-miR-374c-5p, hsa-miR-4497, hsa-miR-329-3p, hsa-miR-4482-3p, hsa-miR-548w, hsa-miR-4485-5p, hsa-miR-526b-5p, hsa-miR-7160-3p, hsa-miR-6866-3p, hsa-miR-4524b-5p, hsa-miR-520d-5p, hsa-miR-4514, hsa-miR-19a-3p, hsa-miR-4530, hsa-miR-432-5p, hsa-miR-96-3p, hsa-miR-5684, hsa-miR-181b-5p, hsa-miR-562, hsa-miR-939-3p, hsa-miR-548s,
hsa-miR-6512-3p, hsa-miR-339-5p, hsa-miR-342-3p, hsa-miR-301b-3p, hsa-miR-548c-5p, hsa-miR-125b-5p, hsa-miR-4282, hsa-miR-4649-3p, hsa-miR-1238-5p, hsa-miR-1296-5p, hsa-miR-4668-3p, hsa-miR-548aj-5p, hsa-miR-3612, hsa-miR-135b-5p, hsa-miR-548ah-5p, hsa-miR-2052, hsa-let-7i-5p, hsa-miR-4464, hsa-miR-1468-3p, hsa-miR-6887-3p, hsa-miR-484, hsa-miR-6871-3p, hsa-miR-526b-3p, hsa-miR-493-5p, hsa-miR-27b-5p,
hsa-miR-4284, hsa-miR-6089, hsa-miR-497-5p, hsa-miR-4271, hsa-miR-4262, hsa-miR-92b-3p, hsa-miR-4255, hsa-miR-2053, hsa-miR-181c-5p, hsa-miR-552-3p, hsa-miR-4306, hsa-miR-4500, hsa-miR-4495, hsa-miR-7847-3p, hsa-miR-615-3p, hsa-miR-3941, hsa-miR-4789-5p, hsa-miR-4645-3p, hsa-let-7c-5p, hsa-miR-455-3p, hsa-miR-25-3p, hsa-miR-548l, hsa-miR-3943, hsa-miR-4726-3p, hsa-miR-8062,
hsa-miR-1294, hsa-miR-7844-5p, hsa-miR-646, hsa-miR-4313, hsa-miR-130a-3p, hsa-miR-6780b-3p, hsa-miR-26a-5p, hsa-miR-128-3p, hsa-miR-4316, hsa-miR-494-3p, hsa-miR-148b-3p, hsa-miR-519d-3p, hsa-miR-1321, hsa-miR-6895-5p, hsa-miR-1260b, hsa-miR-216b-3p, hsa-miR-7703, hsa-miR-345-3p, hsa-miR-6731-5p, hsa-miR-7-5p, hsa-miR-2054, hsa-miR-6516-3p, hsa-miR-144-3p, hsa-miR-670-5p, hsa-miR-6499-3p,
hsa-miR-4422, hsa-miR-548g-5p, hsa-miR-4780, hsa-miR-2467-3p, hsa-miR-485-5p, hsa-miR-22-5p, hsa-miR-4310, hsa-miR-4524a-5p, hsa-miR-4692, hsa-miR-4660, hsa-miR-1914-3p, hsa-miR-3929, hsa-miR-6128, hsa-miR-4677-5p, hsa-miR-874-3p, hsa-miR-5002-3p, hsa-miR-382-5p, hsa-miR-3617-5p, hsa-miR-376a-3p, hsa-miR-7113-5p, hsa-miR-6075, hsa-miR-183-3p, hsa-miR-6124, hsa-miR-5697, hsa-miR-4484,
hsa-miR-4649-5p, hsa-miR-302b-3p, hsa-miR-20a-5p, hsa-miR-423-3p, hsa-miR-6876-3p, hsa-miR-548au-5p, hsa-miR-142-3p, hsa-miR-6794-5p, hsa-miR-519c-3p, hsa-miR-6765-5p, hsa-miR-6808-5p, hsa-miR-6734-5p, hsa-miR-548y, hsa-miR-6790-5p, hsa-miR-548f-5p, hsa-miR-655-3p, hsa-miR-17-5p, hsa-miR-3613-3p, hsa-miR-665, hsa-miR-548ak, hsa-miR-92a-3p, hsa-miR-6827-5p, hsa-miR-8072, hsa-miR-6783-5p, hsa-miR-4695-5p,
hsa-miR-548h-5p, hsa-miR-1910-3p, hsa-miR-6516-5p, hsa-miR-23a-3p, hsa-miR-196a-5p, hsa-miR-208b-5p, hsa-miR-146b-3p, hsa-miR-203a-3p, hsa-miR-6780a-5p, hsa-miR-1910-5p, hsa-miR-30c-1-3p, hsa-miR-7852-3p, hsa-miR-6814-5p, hsa-miR-3147, hsa-miR-98-5p, hsa-miR-1251-5p, hsa-miR-6729-5p, hsa-miR-650, hsa-miR-4696, hsa-miR-1185-2-3p, hsa-miR-410-3p, hsa-miR-145-5p, hsa-miR-4744, hsa-miR-101-3p, hsa-miR-548ab,
hsa-miR-933, hsa-miR-122b-3p, hsa-miR-504-3p, hsa-miR-4723-5p, hsa-miR-4755-3p, hsa-miR-4680-3p, hsa-miR-6507-5p, hsa-miR-3666, hsa-miR-548b-5p, hsa-miR-181a-5p, hsa-miR-3675-3p, hsa-miR-6874-5p, hsa-miR-186-3p, hsa-miR-6893-5p, hsa-miR-4270, hsa-miR-603, hsa-miR-4799-5p, hsa-miR-1301-3p, hsa-miR-21-3p, hsa-miR-1260a, hsa-miR-548g-3p, hsa-miR-302e, hsa-miR-6511a-5p, hsa-miR-4796-3p, hsa-miR-30b-5p,
hsa-miR-6778-3p, hsa-miR-6784-3p, hsa-miR-16-5p, hsa-miR-7108-5p, hsa-let-7c-3p, hsa-miR-496, hsa-miR-1292-3p, hsa-miR-6504-3p, hsa-miR-548av-3p, hsa-miR-559, hsa-miR-324-5p, hsa-miR-4441, hsa-miR-451b, hsa-miR-4745-5p, hsa-miR-8485, hsa-miR-548aa, hsa-miR-215-5p, hsa-miR-195-5p, hsa-miR-6849-3p, hsa-miR-27a-3p, hsa-miR-3168, hsa-miR-581, hsa-miR-6788-5p, hsa-miR-548ap-5p, hsa-miR-3156-3p,
hsa-miR-4682, hsa-miR-4427, hsa-let-7g-5p, hsa-miR-4420, hsa-miR-373-3p, hsa-miR-4325, hsa-miR-3613-5p, hsa-miR-4276, hsa-let-7b-5p, hsa-miR-6779-5p, hsa-miR-548u, hsa-miR-8055, hsa-miR-20b-5p, hsa-miR-338-3p, hsa-miR-887-5p, hsa-miR-6738-5p, hsa-miR-6506-5p, hsa-miR-106a-5p, hsa-miR-7155-3p, hsa-miR-203b-5p, hsa-miR-4731-5p, hsa-miR-633, hsa-miR-4728-5p, hsa-miR-548x-5p, hsa-miR-4758-5p,
hsa-miR-19b-3p, hsa-miR-3121-3p, hsa-miR-671-5p, hsa-miR-4465, hsa-miR-6500-3p, hsa-miR-4452, hsa-miR-3945, hsa-miR-6862-5p, hsa-miR-1911-3p, hsa-miR-34a-5p, hsa-miR-1245b-3p, hsa-miR-25-5p, hsa-miR-766-3p, hsa-miR-1292-5p, hsa-miR-6865-3p, hsa-miR-4264, hsa-miR-8085, hsa-miR-15a-5p, hsa-miR-6799-5p, hsa-miR-30e-5p, hsa-miR-4537, hsa-miR-6785-5p, hsa-miR-4776-3p, hsa-miR-148b-5p, hsa-miR-515-5p,
hsa-miR-30d-5p, hsa-miR-6862-3p, hsa-miR-135a-3p, hsa-miR-520d-3p, hsa-miR-302d-3p, hsa-miR-4633-3p, hsa-miR-450a-1-3p, hsa-miR-1281, hsa-miR-1233-3p, hsa-miR-6513-3p, hsa-miR-520f-5p, hsa-miR-548ap-3p, hsa-miR-222-3p, hsa-miR-1297, hsa-miR-30c-2-3p, hsa-miR-181d-5p, hsa-miR-6798-5p, hsa-miR-4672, hsa-miR-588, hsa-miR-5584-3p, hsa-miR-508-5p, hsa-miR-140-3p, hsa-miR-7159-3p, hsa-miR-4295, hsa-miR-3682-3p,
hsa-miR-8059, hsa-miR-423-5p, hsa-miR-4658, hsa-miR-6884-5p, hsa-miR-200b-3p, hsa-miR-3689d, hsa-miR-500a-5p, hsa-miR-4458, hsa-miR-4481, hsa-miR-27b-3p, hsa-miR-548a-5p, hsa-miR-466, hsa-miR-548at-3p, hsa-miR-7977, hsa-miR-3650, hsa-miR-5687, hsa-miR-5189-3p, hsa-let-7a-2-3p, hsa-miR-3177-5p, hsa-miR-181b-2-3p, hsa-miR-3938, hsa-miR-877-3p, hsa-miR-889-5p, hsa-miR-4471, hsa-let-7g-3p,
hsa-miR-548ae-5p, hsa-miR-7151-3p, hsa-miR-1915-3p, hsa-miR-3133, hsa-miR-517-5p, hsa-miR-5590-3p, hsa-miR-5683, hsa-miR-1303, hsa-miR-6718-5p, hsa-miR-8066, hsa-miR-4468, hsa-miR-532-3p, hsa-miR-4700-3p, hsa-miR-3924, hsa-miR-5197-3p, hsa-miR-4748, hsa-miR-6821-5p, hsa-miR-7106-5p, hsa-miR-4779, hsa-miR-583, hsa-miR-1827, hsa-miR-4432, hsa-miR-192-3p, hsa-miR-619-5p, hsa-miR-4467,
hsa-miR-8077
